Organism: Homo sapiens
Source: Harmonizome dataset WikiPathways Pathways 2024
Set type: pathway
Association: protein-pathway associations from curated pathways
Measurement: association by literature curation

Genes (12):
SLC10A2, FXR1, FGF19, ABCG5, ABCG8, MAPK3, SLC10A1, CYP7A1, LDLR, FGFR4, MAPK1, ABCB11

Gene list: Bile acid synthesis and enterohepatic circulation
Link: https://www.wikipathways.org/pathways/WP4389.html
